PMC8843093-elife-73796-supp3.xlsx-Off3d up-Genes
Homo sapiens, Enrichr library Rummagene signatures

Study: PMC8843093
Set type: gene sets mined from supplementary tables of open-access papers
Resource: https://rummagene.com/

Labelled up (23):
LDHA, BCAP31, CYB5R3, ATRAID, B4GALNT1, TMED5, SRPRB, DKC1, SLC6A6, LPCAT3, PLS3, ALG1L2, ALG1, SHTN1, MRTFB, USO1, SLCO4A1, PEX14, TBP, MSR1, RAB8A, KDM1A, DGKZ
